Phenotype: haploinsufficient (part 5 of 12)
Species: Saccharomyces cerevisiae S288C
Database: Saccharomyces Genome Database phenotype annotations
Description: The heterozygous diploid displays a decreased growth rate relative to a diploid that is homozygous wild type at that locus.
Identifier: APO:0000152
Parent terms: is a fitness
Child terms with annotated genes: haploinsufficient (NVP-BHS345) (21)
Aspect: observable

Genes whose perturbation gives this phenotype, continued:
- PSK1: null, heterozygous diploid, competitive growth, conditions that mimic Phase II of a batch fermentation (equi PMID:24040173
- RLP7: null, heterozygous diploid, systematic mutation set PMID:29768403
- PRP19: null, heterozygous diploid, systematic mutation set PMID:29768403
- CYC1: null, heterozygous diploid, competitive growth, turbidostat growth in FPM medium, Relative growth score: -0.0042 PMID:22244311
- NOP58: null, heterozygous diploid, competitive growth, turbidostat growth in FPM medium, Relative growth score: -0.0053 PMID:22244311; null, heterozygous diploid, systematic mutation set PMID:29768403
- CMR3 (Cmr3p): null, heterozygous diploid, competitive growth, turbidostat growth in FPM medium, Relative growth score: -0.0048 PMID:22244311
- LDO45: null, heterozygous diploid, competitive growth, turbidostat growth in FPM medium, Relative growth score: -0.0031 PMID:22244311
- MSF1: null, heterozygous diploid, competitive growth, turbidostat growth in FPM medium, Relative growth score: -0.0074 PMID:22244311
- PSO2: null, heterozygous diploid, competitive growth, turbidostat growth in FPM medium, Relative growth score: -0.0026 PMID:22244311
- MPD1: null, heterozygous diploid, competitive growth, turbidostat growth in FPM medium, Relative growth score: -0.0029 PMID:22244311
- PPZ2: null, heterozygous diploid, competitive growth, turbidostat growth in FPM medium, Relative growth score: -0.0047 PMID:22244311
- HYM1: null, heterozygous diploid, competitive growth, turbidostat growth in FPM medium, Relative growth score: -0.0046 PMID:22244311; null, heterozygous diploid, systematic mutation set PMID:29768403
- YDL129W: null, heterozygous diploid, competitive growth, turbidostat growth in FPM medium, Relative growth score: -0.0031 PMID:22244311
- MRPL20: null, heterozygous diploid, competitive growth, turbidostat growth in FPM medium, Relative growth score: -0.0037 PMID:22244311
- YDR355C: null, heterozygous diploid, competitive growth, turbidostat growth in FPM medium, Relative growth score: -0.0076 PMID:22244311
- GID10: null, heterozygous diploid, competitive growth, turbidostat growth in FPM medium, Relative growth score: -0.0056 PMID:22244311
- RPS21B: null, heterozygous diploid, competitive growth PMID:15716499; null, heterozygous diploid, competitive growth, turbidostat growth in FPM medium, Relative growth score: -0.0175 PMID:22244311
- RPL17B: null, heterozygous diploid, competitive growth, turbidostat growth in FPM medium, Relative growth score: -0.0048 PMID:22244311
- GAA1: null, heterozygous diploid, systematic mutation set PMID:29768403
- HCH1: null, heterozygous diploid, competitive growth, turbidostat growth in FPM medium, Relative growth score: -0.0053 PMID:22244311
- TPI1: null, heterozygous diploid, systematic mutation set PMID:29768403
- CTL1: null, heterozygous diploid, competitive growth, turbidostat growth in FPM medium, Relative growth score: -0.007 PMID:22244311
- RRP12: null, heterozygous diploid, systematic mutation set PMID:29768403
- VHS1: null, heterozygous diploid, competitive growth, conditions that mimic Phase I of a batch fermentation (equiv PMID:24040173
- PAB1: null, heterozygous diploid, competitive growth PMID:15716499; null, heterozygous diploid, competitive growth, turbidostat growth in FPM medium, Relative growth score: -0.0061 PMID:22244311; null, heterozygous diploid, systematic mutation set PMID:29768403
- YDR476C: null, heterozygous diploid, competitive growth, turbidostat growth in FPM medium, Relative growth score: -0.0046 PMID:22244311
- SNM1: null, heterozygous diploid, systematic mutation set PMID:29768403
- LDO16: null, heterozygous diploid, competitive growth, turbidostat growth in FPM medium, Relative growth score: -0.0033 PMID:22244311
- MGR2: null, heterozygous diploid, competitive growth, conditions that mimic Phase I of a batch fermentation (equiv PMID:24040173
- GCR1: null, heterozygous diploid, systematic mutation set PMID:29768403
- NSL1: null, heterozygous diploid, competitive growth, turbidostat growth in FPM medium, Relative growth score: -0.0359 PMID:22244311; null, heterozygous diploid, systematic mutation set PMID:29768403
- SHG1: null, heterozygous diploid, competitive growth, turbidostat growth in FPM medium, Relative growth score: -0.0051 PMID:22244311
- SSL2: null, heterozygous diploid, systematic mutation set PMID:29768403
- PDR17: null, heterozygous diploid, competitive growth, turbidostat growth in FPM medium, Relative growth score: -0.0026 PMID:22244311
- MED6: null, heterozygous diploid, competitive growth, turbidostat growth in FPM medium, Relative growth score: -0.013 PMID:22244311; null, heterozygous diploid, systematic mutation set PMID:29768403
- CAB2 (phosphopantothenate--cysteine ligase CAB2): null, heterozygous diploid, systematic mutation set PMID:29768403
- MAL33: null, heterozygous diploid, competitive growth, turbidostat growth in FPM medium, Relative growth score: -0.0188 PMID:22244311
- CFF1: null, heterozygous diploid, competitive growth, turbidostat growth in FPM medium, Relative growth score: -0.0053 PMID:22244311
- SWD2: null, heterozygous diploid, systematic mutation set PMID:29768403
- LCB1: null, heterozygous diploid, competitive growth, turbidostat growth in FPM medium, Relative growth score: -0.0041 PMID:22244311
- NPL4: null, heterozygous diploid, competitive growth, turbidostat growth in FPM medium, Relative growth score: -0.0035 PMID:22244311
- YMR187C: null, heterozygous diploid, competitive growth, turbidostat growth in FPM medium, Relative growth score: -0.0047 PMID:22244311; null, heterozygous diploid, competitive growth, conditions that mimic Phase II of a batch fermentation (equi PMID:24040173
- IPI1: null, heterozygous diploid, systematic mutation set PMID:29768403
- SWM1: null, heterozygous diploid, competitive growth, turbidostat growth in FPM medium, Relative growth score: -0.0031 PMID:22244311
- YBR062C (uncharacterized protein): null, heterozygous diploid, competitive growth, turbidostat growth in FPM medium, Relative growth score: -0.0018 PMID:22244311
- VPS30: null, heterozygous diploid, competitive growth, turbidostat growth in FPM medium, Relative growth score: -0.0039 PMID:22244311
- HRT1: null, heterozygous diploid, systematic mutation set PMID:29768403
- RPO26 (DNA-directed RNA polymerase core subunit RPO26): null, heterozygous diploid, competitive growth PMID:15716499; null, heterozygous diploid, competitive growth, turbidostat growth in FPM medium, Relative growth score: -0.0349 PMID:22244311; null, heterozygous diploid, systematic mutation set PMID:29768403
- YPL238C: null, heterozygous diploid, competitive growth, turbidostat growth in FPM medium, Relative growth score: -0.0138 PMID:22244311; null, heterozygous diploid, competitive growth, conditions that mimic Phase I of a batch fermentation (equiv PMID:24040173; null, heterozygous diploid, systematic mutation set PMID:29768403
- YJR015W: null, heterozygous diploid, competitive growth, turbidostat growth in FPM medium, Relative growth score: -0.0063 PMID:22244311
- YTA6: null, heterozygous diploid, competitive growth, turbidostat growth in FPM medium, Relative growth score: -0.0022 PMID:22244311
- MSS51: null, heterozygous diploid, competitive growth, turbidostat growth in FPM medium, Relative growth score: -0.0041 PMID:22244311
- YMR155W: null, heterozygous diploid, competitive growth, conditions that mimic Phase II of a batch fermentation (equi PMID:24040173
- REV1: null, heterozygous diploid, competitive growth, turbidostat growth in FPM medium, Relative growth score: -0.0052 PMID:22244311
- RKM1: null, heterozygous diploid, competitive growth, turbidostat growth in FPM medium, Relative growth score: -0.0035 PMID:22244311
- IMG2: null, heterozygous diploid, competitive growth, turbidostat growth in FPM medium, Relative growth score: -0.0154 PMID:22244311
- NAB2: null, heterozygous diploid, competitive growth, turbidostat growth in FPM medium, Relative growth score: -0.0038 PMID:22244311
- YDR537C: null, heterozygous diploid, competitive growth, turbidostat growth in FPM medium, Relative growth score: -0.0028 PMID:22244311
- STU2: null, heterozygous diploid, competitive growth, conditions that mimic Phase II of a batch fermentation (equi PMID:24040173
- SNZ2: null, heterozygous diploid, competitive growth, turbidostat growth in FPM medium, Relative growth score: -0.0056 PMID:22244311; null, heterozygous diploid, competitive growth, conditions that mimic Phase II of a batch fermentation (equi PMID:24040173
- RPS3: null, heterozygous diploid, competitive growth PMID:15716499; null, heterozygous diploid, competitive growth, turbidostat growth in FPM medium, Relative growth score: -0.0061 PMID:22244311
- DRS2: null, heterozygous diploid, competitive growth, turbidostat growth in FPM medium, Relative growth score: -0.0065 PMID:22244311
- CUE1: null, heterozygous diploid, competitive growth, turbidostat growth in FPM medium, Relative growth score: -0.0044 PMID:22244311
- KGD4: null, heterozygous diploid, competitive growth, conditions that mimic Phase II of a batch fermentation (equi PMID:24040173
- DUG2: null, heterozygous diploid, competitive growth, turbidostat growth in FPM medium, Relative growth score: -0.0191 PMID:22244311
- GPM1: null, heterozygous diploid, competitive growth, turbidostat growth in FPM medium, Relative growth score: -0.0055 PMID:22244311; null, heterozygous diploid, systematic mutation set PMID:29768403
- YLR152C: null, heterozygous diploid, competitive growth, turbidostat growth in FPM medium, Relative growth score: -0.0028 PMID:22244311
- FMN1: null, heterozygous diploid, competitive growth, turbidostat growth in FPM medium, Relative growth score: -0.0044 PMID:22244311
- YJL027C: null, heterozygous diploid, competitive growth, turbidostat growth in FPM medium, Relative growth score: -0.0032 PMID:22244311
- QRI7: null, heterozygous diploid, competitive growth, turbidostat growth in FPM medium, Relative growth score: -0.0025 PMID:22244311
- YCR006C: null, heterozygous diploid, competitive growth, turbidostat growth in FPM medium, Relative growth score: -0.0471 PMID:22244311
- YJR056C (uncharacterized protein): null, heterozygous diploid, competitive growth, conditions that mimic Phase I of a batch fermentation (equiv PMID:24040173
- YBL096C: null, heterozygous diploid, competitive growth, turbidostat growth in FPM medium, Relative growth score: -0.0034 PMID:22244311
- YLR278C: null, heterozygous diploid, competitive growth, turbidostat growth in FPM medium, Relative growth score: -0.0025 PMID:22244311
- DSK2: null, heterozygous diploid, competitive growth, turbidostat growth in FPM medium, Relative growth score: -0.0091 PMID:22244311
- STD1: null, heterozygous diploid, competitive growth, turbidostat growth in FPM medium, Relative growth score: -0.0064 PMID:22244311
- FYV1: null, heterozygous diploid, competitive growth, turbidostat growth in FPM medium, Relative growth score: -0.013 PMID:22244311
- VCX1: null, heterozygous diploid, competitive growth, turbidostat growth in FPM medium, Relative growth score: -0.0033 PMID:22244311
- IXR1: null, heterozygous diploid, competitive growth, turbidostat growth in FPM medium, Relative growth score: -0.0058 PMID:22244311
- PHS1: null, heterozygous diploid, systematic mutation set PMID:29768403
- PRE2: null, heterozygous diploid, systematic mutation set PMID:29768403
- RRB1: null, heterozygous diploid, systematic mutation set PMID:29768403
- RNA15: null, heterozygous diploid, competitive growth, conditions that mimic Phase I of a batch fermentation (equiv PMID:24040173; null, heterozygous diploid, systematic mutation set PMID:29768403
- API2 (Api2p): null, heterozygous diploid, competitive growth, turbidostat growth in FPM medium, Relative growth score: -0.0028 PMID:22244311; null, heterozygous diploid, competitive growth, conditions that mimic Phase II of a batch fermentation (equi PMID:24040173
- TRM13: null, heterozygous diploid, competitive growth, turbidostat growth in FPM medium, Relative growth score: -0.0039 PMID:22244311
- PEX35 (Pex35p): null, heterozygous diploid, competitive growth, conditions that mimic Phase II of a batch fermentation (equi PMID:24040173
- CTF18: null, heterozygous diploid, competitive growth, turbidostat growth in FPM medium, Relative growth score: -0.006 PMID:22244311
- RNA1: null, heterozygous diploid, systematic mutation set PMID:29768403
- LOG1: null, heterozygous diploid, competitive growth, turbidostat growth in FPM medium, Relative growth score: -0.0024 PMID:22244311
- ECM22: null, heterozygous diploid, competitive growth, turbidostat growth in FPM medium, Relative growth score: -0.0051 PMID:22244311
- TVP18: null, heterozygous diploid, competitive growth, turbidostat growth in FPM medium, Relative growth score: -0.0045 PMID:22244311
- PAM17: null, heterozygous diploid, competitive growth, turbidostat growth in FPM medium, Relative growth score: -0.0038 PMID:22244311
- YIL171W (pseudo): null, heterozygous diploid, systematic mutation set PMID:29768403
- THO1: null, heterozygous diploid, competitive growth, turbidostat growth in FPM medium, Relative growth score: -0.0059 PMID:22244311
- CDC6: null, heterozygous diploid, systematic mutation set PMID:29768403
- HIS2: null, heterozygous diploid, competitive growth, turbidostat growth in FPM medium, Relative growth score: -0.004 PMID:22244311
- PHO84: null, heterozygous diploid, competitive growth, turbidostat growth in FPM medium, Relative growth score: -0.0107 PMID:22244311
- CDC12: null, heterozygous diploid, competitive growth, turbidostat growth in FPM medium, Relative growth score: -0.0049 PMID:22244311; null, heterozygous diploid, systematic mutation set PMID:29768403
- MIM1: null, heterozygous diploid, systematic mutation set PMID:29768403
- CTR86: null, heterozygous diploid, systematic mutation set PMID:29768403
- RPN2: null, heterozygous diploid, competitive growth, turbidostat growth in FPM medium, Relative growth score: -0.0073 PMID:22244311; null, heterozygous diploid, systematic mutation set PMID:29768403
- CFD1: null, heterozygous diploid, systematic mutation set PMID:29768403
- SEN54: null, heterozygous diploid, systematic mutation set PMID:29768403
- RHB1: null, heterozygous diploid, competitive growth, turbidostat growth in FPM medium, Relative growth score: -0.0155 PMID:22244311
- TPK1: null, heterozygous diploid, competitive growth, turbidostat growth in FPM medium, Relative growth score: -0.0058 PMID:22244311
- YDL162C: null, heterozygous diploid, competitive growth, turbidostat growth in FPM medium, Relative growth score: -0.0039 PMID:22244311
- RSM22: null, heterozygous diploid, competitive growth, turbidostat growth in FPM medium, Relative growth score: -0.0061 PMID:22244311
- RPB2: null, heterozygous diploid, competitive growth, turbidostat growth in FPM medium, Relative growth score: -0.0138 PMID:22244311; null, heterozygous diploid, systematic mutation set PMID:29768403
- RIM4: null, heterozygous diploid, competitive growth, turbidostat growth in FPM medium, Relative growth score: -0.0037 PMID:22244311
- YCR101C: null, heterozygous diploid, competitive growth, turbidostat growth in FPM medium, Relative growth score: -0.0071 PMID:22244311
- NAR1: null, heterozygous diploid, competitive growth, turbidostat growth in FPM medium, Relative growth score: -0.0043 PMID:22244311
- HHF2: null, heterozygous diploid, competitive growth, turbidostat growth in FPM medium, Relative growth score: -0.0028 PMID:22244311
- FOB1: null, heterozygous diploid, competitive growth, turbidostat growth in FPM medium, Relative growth score: -0.0036 PMID:22244311; null, heterozygous diploid, competitive growth, conditions that mimic Phase I of a batch fermentation (equiv PMID:24040173
- URB2: null, heterozygous diploid, systematic mutation set PMID:29768403
- CDC11: null, heterozygous diploid, systematic mutation set PMID:29768403
- RPC53: null, heterozygous diploid, competitive growth, turbidostat growth in FPM medium, Relative growth score: -0.0065 PMID:22244311; null, heterozygous diploid, systematic mutation set PMID:24374339; null, heterozygous diploid, systematic mutation set PMID:29768403
- SAM1: null, heterozygous diploid, competitive growth, turbidostat growth in FPM medium, Relative growth score: -0.0035 PMID:22244311
- HSH155: null, heterozygous diploid, competitive growth, turbidostat growth in FPM medium, Relative growth score: -0.0041 PMID:22244311; null, heterozygous diploid, systematic mutation set PMID:29768403
- SHE2: null, heterozygous diploid, competitive growth, turbidostat growth in FPM medium, Relative growth score: -0.0025 PMID:22244311
- HEM3: null, heterozygous diploid, systematic mutation set PMID:29768403
- TRS120: null, heterozygous diploid, competitive growth, turbidostat growth in FPM medium, Relative growth score: -0.0023 PMID:22244311; null, heterozygous diploid, competitive growth, conditions that mimic Phase I of a batch fermentation (equiv PMID:24040173; null, heterozygous diploid, systematic mutation set PMID:29768403
- CDC25: null, heterozygous diploid, systematic mutation set PMID:29768403
- SPC29: null, heterozygous diploid, competitive growth, turbidostat growth in FPM medium, Relative growth score: -0.0127 PMID:22244311; null, heterozygous diploid, systematic mutation set PMID:29768403
- DUN1: null, heterozygous diploid, competitive growth, turbidostat growth in FPM medium, Relative growth score: -0.002 PMID:22244311
- BOL3: null, heterozygous diploid, competitive growth, turbidostat growth in FPM medium, Relative growth score: -0.0046 PMID:22244311
- YHB1: null, heterozygous diploid, competitive growth, turbidostat growth in FPM medium, Relative growth score: -0.0047 PMID:22244311
- ATP2: null, heterozygous diploid, competitive growth, turbidostat growth in FPM medium, Relative growth score: -0.0028 PMID:22244311
- YLL037W: null, heterozygous diploid, systematic mutation set PMID:29768403
- IES3: null, heterozygous diploid, competitive growth, turbidostat growth in FPM medium, Relative growth score: -0.0033 PMID:22244311
- TIM23: null, heterozygous diploid, systematic mutation set PMID:29768403
- TIM22: null, heterozygous diploid, systematic mutation set PMID:29768403
- SNU114: null, heterozygous diploid, systematic mutation set PMID:29768403
- YAH1: null, heterozygous diploid, competitive growth, turbidostat growth in FPM medium, Relative growth score: -0.003 PMID:22244311
- HAS1: null, heterozygous diploid, competitive growth, turbidostat growth in FPM medium, Relative growth score: -0.0034 PMID:22244311; null, heterozygous diploid, systematic mutation set PMID:29768403
- UTP20 (Utp20p): null, heterozygous diploid, systematic mutation set PMID:29768403
- SND3 (Snd3p): null, heterozygous diploid, competitive growth, turbidostat growth in FPM medium, Relative growth score: -0.0072 PMID:22244311
- NSE1: null, heterozygous diploid, systematic mutation set PMID:29768403
- RGD2: null, heterozygous diploid, competitive growth, turbidostat growth in FPM medium, Relative growth score: -0.0047 PMID:22244311
- IML2: null, heterozygous diploid, competitive growth, turbidostat growth in FPM medium, Relative growth score: -0.041 PMID:22244311
- CCA1 (tRNA adenylyltransferase): null, heterozygous diploid, systematic mutation set PMID:29768403
- ILT1: null, heterozygous diploid, competitive growth, conditions that mimic Phase I of a batch fermentation (equiv PMID:24040173
- RPC25: null, heterozygous diploid, competitive growth, turbidostat growth in FPM medium, Relative growth score: -0.0036 PMID:22244311
- SPP382: null, heterozygous diploid, systematic mutation set PMID:29768403
- NNF1: null, heterozygous diploid, competitive growth, turbidostat growth in FPM medium, Relative growth score: -0.0023 PMID:22244311; null, heterozygous diploid, systematic mutation set PMID:29768403
- TAO3 (Tao3p): null, heterozygous diploid, competitive growth, turbidostat growth in FPM medium, Relative growth score: -0.0031 PMID:22244311
- KRR1: null, heterozygous diploid, competitive growth, turbidostat growth in FPM medium, Relative growth score: -0.0022 PMID:22244311
- PRE4: null, heterozygous diploid, competitive growth, turbidostat growth in FPM medium, Relative growth score: -0.0091 PMID:22244311; null, heterozygous diploid, systematic mutation set PMID:29768403
- STP3: null, heterozygous diploid, competitive growth, turbidostat growth in FPM medium, Relative growth score: -0.0044 PMID:22244311
- NPY1: null, heterozygous diploid, competitive growth, conditions that mimic Phase I of a batch fermentation (equiv PMID:24040173
- SRB8 (Srb8p): null, heterozygous diploid, competitive growth, turbidostat growth in FPM medium, Relative growth score: -0.0153 PMID:22244311
- SPT20: null, heterozygous diploid, competitive growth, turbidostat growth in FPM medium, Relative growth score: -0.0141 PMID:22244311
- SIF2: null, heterozygous diploid, competitive growth, turbidostat growth in FPM medium, Relative growth score: -0.0122 PMID:22244311
- SHE1: null, heterozygous diploid, competitive growth, turbidostat growth in FPM medium, Relative growth score: -0.0057 PMID:22244311
- MAK16: null, heterozygous diploid, competitive growth, conditions that mimic Phase I of a batch fermentation (equiv PMID:24040173
- CAT2: null, heterozygous diploid, competitive growth, turbidostat growth in FPM medium, Relative growth score: -0.0026 PMID:22244311
- IME1: null, heterozygous diploid, competitive growth, turbidostat growth in FPM medium, Relative growth score: -0.0038 PMID:22244311
- CDC31: null, heterozygous diploid, competitive growth, turbidostat growth in FPM medium, Relative growth score: -0.0024 PMID:22244311; null, heterozygous diploid, systematic mutation set PMID:29768403
- TAH11: null, heterozygous diploid, systematic mutation set PMID:29768403
- PST1: null, heterozygous diploid, competitive growth, turbidostat growth in FPM medium, Relative growth score: -0.0064 PMID:22244311
- YDR269C: null, heterozygous diploid, competitive growth, turbidostat growth in FPM medium, Relative growth score: -0.0038 PMID:22244311
- GAS5: null, heterozygous diploid, competitive growth, turbidostat growth in FPM medium, Relative growth score: -0.0036 PMID:22244311; null, heterozygous diploid, competitive growth, conditions that mimic Phase II of a batch fermentation (equi PMID:24040173
- YER076C: null, heterozygous diploid, competitive growth, conditions that mimic Phase I of a batch fermentation (equiv PMID:24040173
- MSH3: null, heterozygous diploid, competitive growth, turbidostat growth in FPM medium, Relative growth score: -0.0063 PMID:22244311
- HSP42: null, heterozygous diploid, competitive growth, turbidostat growth in FPM medium, Relative growth score: -0.0048 PMID:22244311
- PLP2: null, heterozygous diploid, systematic mutation set PMID:29768403
- VPS53: null, heterozygous diploid, competitive growth, turbidostat growth in FPM medium, Relative growth score: -0.0125 PMID:22244311
- MAL31: null, heterozygous diploid, competitive growth, turbidostat growth in FPM medium, Relative growth score: -0.0191 PMID:22244311; null, heterozygous diploid, competitive growth, conditions that mimic Phase II of a batch fermentation (equi PMID:24040173
- SMD2: null, heterozygous diploid, competitive growth PMID:15716499; null, heterozygous diploid, systematic mutation set PMID:29768403
- PRP45: null, heterozygous diploid, systematic mutation set PMID:29768403
- MRD1: null, heterozygous diploid, systematic mutation set PMID:29768403
- YBR300C: null, heterozygous diploid, competitive growth, turbidostat growth in FPM medium, Relative growth score: -0.0216 PMID:22244311
- PUG1: null, heterozygous diploid, competitive growth, turbidostat growth in FPM medium, Relative growth score: -0.0028 PMID:22244311
- YAR047C: null, heterozygous diploid, competitive growth, turbidostat growth in FPM medium, Relative growth score: -0.0488 PMID:22244311
- YMR119W-A: null, heterozygous diploid, competitive growth, turbidostat growth in FPM medium, Relative growth score: -0.0031 PMID:22244311
- YER181C: null, heterozygous diploid, competitive growth, turbidostat growth in FPM medium, Relative growth score: -0.0056 PMID:22244311
- RPL10: null, heterozygous diploid, systematic mutation set PMID:29768403
- RSC6: null, heterozygous diploid, competitive growth PMID:15716499; null, heterozygous diploid, competitive growth, turbidostat growth in FPM medium, Relative growth score: -0.0113 PMID:22244311; null, heterozygous diploid, systematic mutation set PMID:29768403
- YDR203W: null, heterozygous diploid, competitive growth, turbidostat growth in FPM medium, Relative growth score: -0.0022 PMID:22244311
- YPL114W: null, heterozygous diploid, competitive growth, turbidostat growth in FPM medium, Relative growth score: -0.005 PMID:22244311; null, heterozygous diploid, competitive growth, conditions that mimic Phase I of a batch fermentation (equiv PMID:24040173
- MON2: null, heterozygous diploid, competitive growth, turbidostat growth in FPM medium, Relative growth score: -0.0023 PMID:22244311
- ANR2: null, heterozygous diploid, competitive growth, turbidostat growth in FPM medium, Relative growth score: -0.0039 PMID:22244311
- MAK11: null, heterozygous diploid, competitive growth, turbidostat growth in FPM medium, Relative growth score: -0.0044 PMID:22244311; null, heterozygous diploid, competitive growth, conditions that mimic Phase II of a batch fermentation (equi PMID:24040173; null, heterozygous diploid, systematic mutation set PMID:29768403
- MIM2: null, heterozygous diploid, competitive growth, conditions that mimic Phase I of a batch fermentation (equiv PMID:24040173
- VTH1: null, heterozygous diploid, competitive growth, turbidostat growth in FPM medium, Relative growth score: -0.0057 PMID:22244311
- HTB1: null, heterozygous diploid, systematic mutation set PMID:29768403
- YOL134C: null, heterozygous diploid, systematic mutation set PMID:29768403
- QDR1: null, heterozygous diploid, competitive growth, turbidostat growth in FPM medium, Relative growth score: -0.0046 PMID:22244311
- YDR341C: null, heterozygous diploid, systematic mutation set PMID:29768403
- NIT3: null, heterozygous diploid, competitive growth, turbidostat growth in FPM medium, Relative growth score: -0.0046 PMID:22244311
- SHE9 (She9p): null, heterozygous diploid, competitive growth, turbidostat growth in FPM medium, Relative growth score: -0.002 PMID:22244311
- SNT1: null, heterozygous diploid, competitive growth, turbidostat growth in FPM medium, Relative growth score: -0.009 PMID:22244311
- YJL009W: null, heterozygous diploid, competitive growth, turbidostat growth in FPM medium, Relative growth score: -0.0071 PMID:22244311
- SYH1 (Syh1p): null, heterozygous diploid, competitive growth, turbidostat growth in FPM medium, Relative growth score: -0.0022 PMID:22244311; null, heterozygous diploid, competitive growth, conditions that mimic Phase I of a batch fermentation (equiv PMID:24040173
- SNU71: null, heterozygous diploid, systematic mutation set PMID:29768403
- MHR1: null, heterozygous diploid, competitive growth, conditions that mimic Phase I of a batch fermentation (equiv PMID:24040173
- PDI1: null, heterozygous diploid, competitive growth, turbidostat growth in FPM medium, Relative growth score: -0.0028 PMID:22244311
- NNF2: null, heterozygous diploid, competitive growth, turbidostat growth in FPM medium, Relative growth score: -0.0031 PMID:22244311
- ERG11: null, heterozygous diploid, systematic mutation set PMID:29768403
- AHT1: null, heterozygous diploid, competitive growth, conditions that mimic Phase II of a batch fermentation (equi PMID:24040173
- PSP2: null, heterozygous diploid, competitive growth, turbidostat growth in FPM medium, Relative growth score: -0.0044 PMID:22244311
- RPN3 (proteasome regulatory particle lid subunit RPN3): null, heterozygous diploid, competitive growth, turbidostat growth in FPM medium, Relative growth score: -0.0103 PMID:22244311
- MPS3: null, heterozygous diploid, systematic mutation set PMID:29768403
- PEX25: null, heterozygous diploid, competitive growth, turbidostat growth in FPM medium, Relative growth score: -0.003 PMID:22244311; null, heterozygous diploid, competitive growth, conditions that mimic Phase I of a batch fermentation (equiv PMID:24040173
- BLS1: null, heterozygous diploid, competitive growth, turbidostat growth in FPM medium, Relative growth score: -0.0058 PMID:22244311
- YDR431W: null, heterozygous diploid, competitive growth, turbidostat growth in FPM medium, Relative growth score: -0.0052 PMID:22244311
- ACS1: null, heterozygous diploid, competitive growth, turbidostat growth in FPM medium, Relative growth score: -0.0032 PMID:22244311
- POM152: null, heterozygous diploid, competitive growth, conditions that mimic Phase I of a batch fermentation (equiv PMID:24040173
- RLP24: null, heterozygous diploid, competitive growth PMID:15716499; null, heterozygous diploid, competitive growth, turbidostat growth in FPM medium, Relative growth score: -0.0057 PMID:22244311; null, heterozygous diploid, competitive growth, conditions that mimic Phase I of a batch fermentation (equiv PMID:24040173; 1 more
- AAR2: null, heterozygous diploid, systematic mutation set PMID:29768403
- SPC98: null, heterozygous diploid, competitive growth PMID:15716499; null, heterozygous diploid, competitive growth, turbidostat growth in FPM medium, Relative growth score: -0.0098 PMID:22244311; null, heterozygous diploid, systematic mutation set PMID:29768403
- NPR1: null, heterozygous diploid, competitive growth, turbidostat growth in FPM medium, Relative growth score: -0.0052 PMID:22244311
